GO term: mitotic cytokinetic process
Species: Danio rerio
Database: Gene Ontology annotations
Description: Any cytokinetic process that is involved in mitotic cell cycle.
Identifier: GO:1902410
Parent terms: is a cytokinetic process; is a mitotic cell cycle process; part of mitotic cytokinesis
Child terms with annotated genes: midbody abscission (5); assembly of actomyosin apparatus involved in mitotic cytokinesis (1); mitotic cleavage furrow formation (1)
Aspect: biological process
Evidence codes: IBA biological aspect of ancestor

Genes annotated directly (1):
- klhdc8b (kelch domain containing 8B): involved in, IBA

Further genes annotated to more specific terms (7):
- aurkb (aurora kinase B)
- cep55l (centrosomal protein 55 like)
- chmp4bb (charged multivesicular body protein 4Bb)
- dchs1b (dachsous cadherin-related 1b)
- iqgap2 (IQ motif containing GTPase activating protein 2)
- mtmr3 (myotubularin related protein 3)
- mtmr4 (myotubularin related protein 4)
